GO term: smooth muscle cell proliferation
Species: Canis lupus familiaris
Database: Gene Ontology annotations
Description: The multiplication or reproduction of smooth muscle cells, resulting in the expansion of a cell population.
Identifier: GO:0048659
Synonyms: SMC proliferation
Parent terms: is a muscle cell proliferation
Child terms with annotated genes: vascular associated smooth muscle cell proliferation (1)
Aspect: biological process
Evidence codes: IEA electronic annotation

Genes annotated directly (1):
- NAA35 (N-alpha-acetyltransferase 35, NatC auxiliary subunit): involved in, IEA

Further genes annotated to more specific terms (1):
DDIT3
